Organism: Mus musculus
Source: Alliance of Genome Resources curated wild-type expression
Aspect: anatomical structure

Genes expressed here (1):
- Pthlh (parathyroid hormone-like peptide): (TS27, knock-in reporter) PMID:16355280

Further genes annotated to more specific terms (15):
Gata3 Ccl21c Runx1 Ccl17 Ccl21a Runx2 Cntfr Cntf Ccl19 Ccl25 Ccl5 Ccl21b Ccl22 Abcf1 Adgre1

Structure: pelvic region of trunk
Identifier: EMAPA:35931
Parent terms: part of abdominal segment of trunk
Child terms with annotated genes: inguinal lymph node (13); pelvis muscle (2)
